Organism: Drosophila melanogaster
Source: Alliance of Genome Resources disease annotations
Evidence codes: IEA electronic annotation

Associated genes (1):
- Vha55 (Vacuolar H[+]-ATPase 55kD subunit): implicated via orthology, IEA based on Atp6v1b1 (Mmu)

Further genes annotated to more specific terms (2):
- Irk3 (Inwardly rectifying potassium channel 3)
- Prestin (prestin)

Disease: enlarged vestibular aqueduct
A vestibular disease that is characterized by progressive hearing loss resulting from congenital enlargement of the vestibular aqueducts.
Identifier: DOID:0050332
Synonyms: EVA; large vestibular aqueduct
Parent terms: is a vestibular disease
Child terms with annotated genes: autosomal recessive nonsyndromic deafness 4 (2)
